Transcription factor: Crebbp (CREB binding protein) (part 4 of 4)
Species: Mus musculus
Database: TFLink, small- and large-scale evidence

Targets, continued:
Mbd3, Manf, Abcc5, Romo1, Zfp703, Aknad1, Prdm14, Usp30, Cd68, Tent4a, Dffa, Trpm8, Mrps21, Kif1c, 4933402N03Rik, Cep19, Sh3bp4, Katnbl1, Dhx15, Ms4a10, Lrrc8e, Stum, Ppm1a, Coro6, Scarb1,
Fcgr3, Ilf3, Il13ra2, Gm49486, Ppp1r7, Zfr2, Xrcc5, Insc, Rrp36, Tshz3, Mrgprf, Gna13, Phyhd1, Inafm1, Cep164, Camk1d, Rpl10, St6gal1, Bola1, Psmd8, Aldh9a1, Zmat3, Hhat, Zhx3, Fbxo22,
Tfam, Timp1, Stard3nl, Zfp319, Gm10717, Thap7, Gm10840, Zfp62, Taf3, Rtkn2, Tbkbp1, Zbed6, Slc10a7, Lef1, Adamts10, Prune2, Cyp1a1, Fam131a, Fkbp8, Lhx9, Idh3b, Actg1, B3gnt2, Krr1, Cdkn1a,
Otop2, Dnah17, St3gal5, Lbx2, Mrps16, Ube2v2, Slc2a7, Polr2d, Entrep3, Gm28053, Med22, Slc5a11, Lrrc8d, Map1b, Hat1, Tra2a, Mid1ip1, Ncaph, Cacfd1, Crx, Tle4, Thbs4, Eya2, Eif4h, Ap5m1,
Pxdc1, Tpx2, Rasl2-9, Tmem229b, Mrps31, Ereg, 4933430I17Rik, Abhd18, Septin14, Ccdc12, Rad23a, Fat1, Pard6a, Aldh2, Fuca2, Dhtkd1, Cwc27, Atp6v0b, Wdr37, Slc1a5, Mib1, Bbs5, Syce1, Rplp0, Phf13,
Smarcad1, Tspan9, Mia2, Zup1, Tmem234, Pmpca, Acp5, Nemf, Cltc, Runx2, Kat8, Eya3, Scand1, Mkrn3, Tspo2, Zfp866, Terf1, Srcin1, Nup50, Ccnd3, Myd88, Myo18a, Cacna1d, 1810049J17Rik, Fhl1,
Zbtb49, Mocs1, Aen, Sprtn, Kiz, Zpbp2, Scrn2, Paxbp1, Caprin2, Gtf2h1, Cdc14b, Fance, Ern1, Rraga, Cdc25a, Cdk19, Ppp1r3c, Clps, Psip1, Slirp, Tmem69, Lysmd3, Hmga2, Casz1, Nkiras2,
Elf4, Pex19, Setdb1, Optn, Ehd2, Mpp3, Osbpl10, Cdk5, Rpn2, Ntmt1, Ckap2l, Lgals12, Zfp422, Srgap2, Zcchc2, Ulk3, Cox6a1, Dpy30, Gm17324, Mark4, Apba3, Eva1b, Cdkl2, Zfp148, Nsun6,
Helz, Mapk1ip1l, Spryd7, Jak2, Mepce, Afap1l2, Bmf, Ddr1, Ccnl1, Pnkp, Gm5468, Cdh23, Tstd3, Tmc6, Tsnax, Emx2, Plbd2, Hk1, Herpud2, Ech1, Zfp696, Lgi4, Nt5dc3, Rsf1, Nfatc2,
Med6, Ccdc25, Slc75a1, Atp7b, Reep3, Smim1, Klhl8, Gbf1, Prdm9, Appl2, Inip, Csf3r, Plp2, Dnajb8, Gng8, Cmip, Nae1, Cks2, Smarcal1, Plod3, Adgra1, Fbrsl1, Stard6, Tjp2, Ascl5,
Ddx41, Bud13, Mup21, Nkain1, Frzb, Dhx37, Maged1, Mcrs1, Mterf3, Grin1, Ubl4a, Dhps, Tssk6, Agap1, Lbh, Cenpa, Blvra, Cep68, Gria2, Ciao2b, Pdcd6, Cstad, Amz1, Fam178b, Cisd2,
Nudt18, Txndc11, Rdm1, Lima1, Adam15, Akt3, Man2a1, Gpr151, Gpr137c, 3110070M22Rik, Galnt1, Spire2, Rps14, Irf7, Tmem50a, Ogfr, Ahsa2, Hexd, Ipo13, Prss23, Kctd19, Ddx39a, Sspo, Aebp1, Oard1,
Sema3a, Dxo, En1, Slco4a1, Cped1, Plcg1, Pip5kl1, Dbi, Ehbp1, Rhcg, Uqcr10, Rin3, Foxred2, Gemin2, E2f1, Cblc, Sec24b, Dnajc9, Necap1, Suco, Samhd1, Lypla2, Atp8b2, Fbxo9, Abracl,
Gm21981, Pigm, Nlgn2, Abi3bp, Pfdn1, Eef2k, Gdf11, Jmjd6, Sh3bgrl3, Zswim4, Lao1, Gsta4, Exosc5, Dmac2l, Cdh22, Bcl3, Patl2, Cep104, Crabp1, Tubgcp4, Dtymk, Mkrn1, Nrbf2, Tfrc, Gigyf2,
Zfp551, Snx29, Tmem82, Cc2d1a, Wdr19, Prkn, Pim2, Atpaf1, Inpp5d, Marcks, Itga9, Nrp1, Hyal2, Hck, Zfp608, Gm10715, Cdkn2c, Gtf2h3, Necab3, Nmi, Anxa3, Lbr, Ing1, Scnn1g, Golga4,
Rita1, Snx21, Dnajc13, Psenen, Arid1a, Hcn1, Rai14, Arrdc4, Lrch3, Cfap298, Naa30, Pemt, Tsen15, Chmp3, Abcb6, Ctsw, Nos3, Kif5c, Rnaseh2c, Eme2, Gpx4, Dennd10, Esam, Tmem167b, Adgrb3,
Wnt5b, Pak1ip1, Cx3cl1, Prpf40b, Aven, Sanbr, Smg6, Rab6a, Rfk, Zfp618, Agk, Dhx16, Ice2, Prps2, Fam3a, Traf3, Atp5f1b, Malt1, Zbtb48, Ints4, Tmem176b, Stab2, Tmed3, Slc12a9, Dll3,
Hdac4, Kctd10, Fam8a1, Hspb7, Cdh1, Cr1l, Cldn9, Stoml1, Pdha1, Or10ak8, Mettl25b, Tbc1d2b, Pfn2, Cln8, Fundc2, Slitrk3, Pds5a, Arhgap22, Ptprs, Krt19, Cherp, Slc32a1, Gjc2, P2ry2, Pom121,
Parp10, Vma12, Ruvbl2, Mthfr, Gm26620, Mrpl55, Zdhhc12, Eif5a2, Zbtb43, Sinhcaf, Nampt, Cfap210, H2ac7, Dbr1, Tpm3, Ttc17, Trappc5, Rttn, Tm7sf2, Taf9, Maco1, 4933424G06Rik, Eif3a, Acaca, Hhipl1,
Tiam2, Epha7, Sin3b, Wscd2, Atp5po, Gnpat, Lmo4, Dhfr, Fam187b, Stk33, Ube2f, Nphp4, Ppl, Srms, Pradc1, Tubb4b, Flrt2, Stk24, Ksr1, Dnali1, Evi2a, C030005K15Rik, Tenm3, Rbfox3, Prpf38b,
Ago1, Edc4, Gpt2, Wfdc11, Tcf25, Mrpl13, Polr3c, Gstp1, Nop16, Epha4, Garem1, Ssmem1, Nde1, Cep41, Mks1, Arhgap27, Ska2, Rela, Chp1, Baalc, Ttbk2, Nars1, Ggact, Desi2, Hint2,
Gadd45g, Fbxo45, Nhlrc2, Gnl2, Wdtc1, Hoxd3, Ces1f, Napa, Drc8, Cdh11, Ninj2, Snapc4, Ppm1l, Rxylt1, Cdc25c, Myrip, Rpl26, Cep112, Sbk2, Cpsf3, Ppp4r4, Mcat, Cldnd1, Zfp318, Usp1,
Dysf, Enho, Slc60a2c, Spata2l, Phtf2, Traf4, Elof1, Zdhhc9, Kif5a, Kif9, Ankrd46, Snrpc, Rpl31, Rnf4, Gcdh, D7Ertd443e, Hgsnat, Pltp, Prrg2, Trim59, Clic4, Nme2, Itga8, Slc60a2a, Hook3,
Rpl37, Rpl27a, Sdf2l1, Aarsd1, Parp6, Trpm6, Ism2, Cd63, Srsf1, Vmn1r4, Sesn1, Dipk1b, Msl2, Phf7, Ppfibp1, Rufy4, Surf6, Eif2ak1, Olfml3, Zfp518a, Ube3c, A830005F24Rik, Fstl1, Col19a1, Egfr,
Fbxo42, Rslcan18, 1810062G17Rik, Topbp1, Stau2, Dtwd2, Gdi1, Setbp1, Rad17, Hspb2, Haspin, Tent2, Dag1, Trim17, Abt1, Prom2, Ranbp6, Gm42421, Zdhhc3, Anapc4, Spata13, Nup205, Itpr3, Pde9a, Idh3a,
Eddm13, Krtdap, Sdc4, Slc39a6, Ndufb2, Tatdn3, Csnk1g3, Spata6l, Mib2, C2cd2, Pex3, Prex2, Ogfod3, Zfp771, Hacl2, Msmo1, Pde12, Cyp51, Stk32c, Insyn1, Zmym2, Gpc4, Tbx15, Atp5mc3, Fnbp1l,
Syngr4, Cabyr, Ndufs4, Zfpm2, R3hdm1, Cyb5r4, Bambi, Bahcc1, Knstrn, Nbas, Tomm6, Armc1, Mxd1, Tmem217, Gulp1, Srrm3, Strbp, Rab6b, Tent5d, Ermp1, Alg2, Arsb, C2cd3, Wdr24, Atg2a,
Bub3, Bcar3, Col5a3, Hapln1, Zscan22, Plekhj1, Il17ra, Bace2, Bbof1, Bbs4, Ganc, Mettl4, Lyrm4, Atf2, Cdca7, Slc16a1, Ccl12, Atosb, Camk2a, Rgl2, Mre11a, Cfap126, Zfp692, Cdk11b, P2rx2,
Rbm34, Chmp6, Foxred1, Tmc4, Fstl3, Xrn2, Rps6kb2, Atrn, Eif2a, Bbs12, Nup43, Ints9, Zfp995, Mcm3ap, Il6ra, Zfp790, Slitrk5, Lcmt2, Eif4a2, Tspan14, Extl2, Qki, Tepsin, Wapl, Micall2,
Pabpn1, Chpf2, Esco2, Clcc1, Utf1, Serpinb1c, Sec13, Brdt, Ip6k1, Upf1, Stxbp4, Fgf18, Alas1, Tgfbr3, Gpsm1, Prelid1, Zfp941, Orai2, Trim68, Sh3kbp1, Adcyap1r1, Rpl35a, Dnajc16, Glra1, Bud23,
Wif1, Batf2, Gys1, Heatr5a, Mov10, Defb1, Agmo, Pcdh1, Hipk3, Cacnb2, Nbea, Msh5, Ptger1, Nrbp1, Zfp2, C2cd2l, Map2k5, Rtf1, Srsf5, Zfpm1, Adck2, Zfp334, Meis2, Cavin4, Mief1,
Ccnk, Zmynd10, Dcaf6, Meak7, Tssk5, Hip1, Mbd2, Socs7, Syn1, Atf6, H2ac13, Sat2, Tiparp, Odad4, Mrpl14, Tor4a, Ifi30, Hacl1, Pcmt1, Selenot, Cadm4, Dnm1l, Ttll10, Nt5c2, Galntl5,
Nt5m, Ccdc181, Atl2, Nup85, Hdac5, Lgals9, Meiosin, Zfp395, Pyroxd1, Gcat, Sh3bp2, Ino80d, Ankrd2, Trim52, Gpr157, Cep152, Atp5mc1, Tlx3, Gadd45a, Ago2, Fzd4, Tef, Ndufv3, Slc35a1, Tnfsf11,
Rb1, Serpinb8, Atp5pb, Ccdc73, P2rx6, Pin4, Idi1, Nfs1, Bcl10, Bricd5, H1f10, Fbln2, Cbl, R3hdm4, Ass1, Sack1d, Dexi, Ifit2, Pcnt, Agpat5, Galk2, Zmym5, Cox14, Parp8, Zdhhc14,
Slc25a14, Sema4g, Nacc1, Zfp707, Eepd1, Ndufb9, Ptprz1, Asb6, Ddx10, Rpl27, Mroh7, Fars2, Ankrd12, Xaf1, Kti12, C1rl, D3Ertd751e, Micos10, Phlpp2, Rhobtb1, Psmd12, Coro1c, Tshr, Zfp287, Atp1a2,
Spring1, Zfp972, Arrb1, Isl2, Zfp120, Rgs11, Gm9978, Tnk2, Usp25, Hoxa9, Calhm2, Rpn1, Chrnd, Nrde2, Isg15, Mrpl34, Slc25a53, Gpr156, Smyd2, Ptprm, Snx10, Edn1, Bola2, Pusl1, Atp8b5,
Dlgap4, Ifit3b, Rbbp9, Hdac10, Fam98a, Iffo2, Hnrnpc, Mnx1, Zfand2a, Nfic, Loxl1, Arnt, Pkdcc, Med26, Tmem232, Tigd3, Lmntd1, H2bc3, Dnajb4, Apaf1, Rxfp1, Zbtb6, Arhgap20, Tmem248, Msrb2,
Dagla, Mycl, Snap91, Lad1, Ankrd52, Iqgap3, St6galnac6, Rnf149, Tgfb2, Cinp, Mlf1, Sorbs3, Tk2, Eif2s3x, Zfp770, Ube2b, Depdc5, Atp5if1, Vegfb, Rmnd5b, Rab5c, Fbxo8, Rab24, Nadsyn1, Selplg,
Fech, Rbm17, Ppt1, Cdh24, Snrnp35, Ndfip2, Axin2, Fbxl5, Tmem97, Chst5, Casd1, Baz2a, Wnk4, B4galt5, Dgkb, Krt42, Klhl20, Naxe, Luc7l2, Mitd1, Vmn2r88, Scg2, Phkg2, Ryr3, Prorp,
Nagpa, Ctnna3, Adrm1, Trmt6, Mfap3, Gabarap, Tex9, Kifc5b, Noc4l, Ptpn1, Auh, Pfdn6, Apbb1ip, Pierce2, Il1rl2, Slc30a3, Actr8, Fcor, Rps7, Trim24, Ror2, Sdhd, Ndufaf5, Hmgn5, Snrpg,
Zfp87, Agap3, Irs1, Ext2, Crtc1, Mul1, Cpa6, Rab3c, Katnal2, Nipal4, Pcp4, Atxn7l3b, Mt1, Pced1a, Tmem266, Sipa1, Nktr, Slc25a12, Elf2, Uxs1, Palmd, Defb29, Pja2, H1f2, Add1,
Fscn1, Wdfy1, Slc25a51, Ccdc163, Pggt1b, Cct8, Calb2, Nrf1, Gm3625, Rev1, Muc1, Abhd12, Jph2, Rab26, Cbs, Cfap161, Tomm34, Ppp2r5a, Ino80c, Zfp420, Cd207, Cop1, Ttc13, Fmn1, Henmt1,
Lgr6, Rnf215, Med21, Tmem258, Ptchd3, Emg1, Brox, Wnt2b, Sema3f, Apbb2, Gpc3, Cacul1, Pgam1, Psma2, Rpl8, Zc3h18, Gm10974, Gm10961, B3galnt1, Slc37a3, Spin1, Qrich1, Prpf39, Sco1, Pno1,
4931422A03Rik, Dph1, Sap30bp, Capn3, Abca4, Nln, Zmym4, Ctr9, Anapc10, Atp5f1a, Cdc34b, Anks1, Oaf, Gm29394, Jmjd1c, Nos1ap, Mx2, Trim11, Rac3, Cyb561d1, Cacna1a, Cenpx, Pacrg, Gga1, Zfp932,
Sybu, Mymx, Asl, Prkag1, Cdc42ep5, Dll4, Frs3, Spock1, Rnd3, Arid2, Klhdc7a, Map3k3, Rab2b, Pum3, Setd3, Zfp558, Dad1, Irf2bp2, Ap1g2, Hibadh, Bloc1s6, Vps35, Mmut, Ywhaq, Aak1,
Dll1, Tap2, Pdgfc, Ormdl1, Gm11168, Rilp, Igsf8, Ndc80, Psme3, Adgb, Ccdc170, Scn3a, Cdkn2d, Spag7, Mreg, Minpp1, Slc17a6, Rtel1, Glg1, Dvl2, Brd2, Mvd, Tgds, Dennd5a, Kif6,
Chrdl2, Lman2l, Niban2, Zfp960, Dsp, Kif17, Fry, Plpp2, Zbtb40, Mmp16, Sgsm3, Tmem184b, Myo7a, Lrrk1, Pabpc1l, Zfp516, Trmt10b, Ubxn2b, Hgs, Qtgal, Exoc1, Ankfy1, Fbxw10, Mon1a, Jcad,
Cbfa2t2, Lrrc74b, Ercc1, Arhgdia, Ufm1, Tom1l1, Afmid, Dhx29, Plod1, Pycr2, Eif1b, Birc3, Fbln1, Zswim2, Defb38, Spon2, Prpf38a, Vmp1, Zfp142, Suclg1, Gpn2, Get3, Plagl1, Zbtb44, Anpep,
Cyth1, Mrps27, Cdv3, Insig1, Kdm5c, Trh, Gdap2, Yap1, Phf21a, Cfap300, Rabepk, Tesk1, Pkm, Zbtb20, Sema3b, Glt1d1, Serpinb10, Fnbp1, Brap, H2ac20, Stt3b, Micu3, Kcnh1, Capns1, Fgf2,
Cdk16, Caskin2, Meis1, Fbxo21, Iqgap2, Cnnm1, Akap9, Nrm, Cfap251, Actl6a, Artn, Abtb3, Helb, Amt, Cnnm3, Prkaa2, Xpo1, Usp15, Pros1, Gcc2, Slc44a1, Vars2, 4933415A04Rik, Smim3, Nhsl1,
Ccdc90b, C130050O18Rik, Pdpr, Dnai2, Wdr54, Pcnx3, Commd6, Rps12, Hsd17b10, Gfod2, Rif1, Defb42, Rab11a, Sel1l3, Pdk3, Rpl7a, Kantr, Slain1, Atox1, Adamtsl4, Tfb2m, Sbf1, Ly6g6c, Ccdc7a, Nrg1,
Tbc1d5, Hspa4, Or5p81, Hlx, Slc7a1, Dbnl, Arhgap31, Xrn1, Keap1, Tbc1d10c, Cep126, Uba52, Tmem135, Mrpl3, Hdac7, Als2, Dimt1, Mri1, Ift122, Rabgef1, Atxn7l2, Fbxw5, Akap11, Tafa4, Nxpe3,
Znrd2, Tnik, Sord, Rragb, Shisa7, Cdc42se1, Ipcef1, C1qtnf3, Sspn, Foxm1, Asgr1, Zcchc9, Tlcd3a, Wwox, Puf60, Phf20l1, Mgst2, Kazald1, Cd276, Cdh17, Olr1, Stil, Mal2, Rabac1, Slc35d1,
Cts3, Cox20, Cab39, St8sia1, Gak, Rad9b, Prkcz, Nfib, Mbl2, Prdx2, Prps1l3, Dsn1, Thyn1, Tmeff2, Mrpl37, A630001G21Rik, Rell1, Uap1, Ophn1, Arl2, Rnf130, Cacna1h, Fdx2, Cdh5, Atg16l1,
Ppp3ca, C1qa, Borcs8, Zfp429, Wnt10a, Fstl5, Eef2, Ints12, Tsr2, Tmem131l, Cebpg, Meox1, Elavl1, Gm28051, Nabp2, Galns, Rplp1, Mcm4, Haus6, Vgll3, Zbtb7a, Dnah9, Erg28, Adprs, Faap24,
Cuedc2, Sfxn4, Pigz, Grip1, Irx2, Zfp329, Ddx60, Drd2, Fundc1, Crb2, Syvn1, Ints13, Mtss1, Ccm2, Erlin1, Zfp661, Arsi, Pwp2, Serpina3n, Pard6b, Sgta, Ckap5, Ik, Tmem126a, Mme,
Pthlh, 6430548M08Rik, Rfx5, Tpi1, Mthfs, Ash2l, Cops7b, Plscr3, Mrs2, Rufy3, Mpp2, Rad51ap1, Zfp28, Uvssa, Slc4a3, Ncapg2, C2cd4c, Ndufb10, Nuf2, Zfp101, Rnf146, Cycs, Gm27021, Slc25a35, Mafa,
Gabpb2, Plekhh3, Cry2, Btaf1, Lgr4, Susd3, Selenos, Mical3, Zfp882, Thbd, Smpd4, Camk2b, Ints7, Setd7, Snx18, Nek10, Ndc1, Arhgap8, Spsb3, Slbp, Usp44, Zyg11b, Lgr5, Aasdh, Gm26965,
Senp3, Adamtsl1, Pnisr, Nr6a1, Pls3, Gria3, Pde10a, Chsy3, Plau, Pla2g15, Cenatac, Ankrd27, Myl6, Cadm2, Mttp, Armcx1, Timm17a, Rassf1, Folr1, Tmx3, Cnn3, Banp, Zranb3, Podnl1, Ndufv1,
Ptcd1, Brd8, Zfp638, H2bc14, Tusc3, Tmem181a, Catsper2, Sec16a, Chtf8, Spa17, Clec4g, Tmem106c, Lgals7, Tbx1, Got2, Unkl, Clec2d, Gid4, Nab2, Tmem81, Scoc, Rsl24d1, Gxylt1, Ezh2, Rbl1,
Rcn3, Cep290, Slc23a1, Ndufab1, Alg9, Uba6, Rhobtb3, Nudt17, Zfp748, Vps37b, Pde4a, Il11ra1, Sdk1, Sppl3, Eif2ak4, Eno4, Sntb2, Arl5a, Gkap1, Kcnc3, Shcbp1, Akap1, Mapk8ip2, Mlst8, Ttk,
Wdr81, Fam13a, Ap1ar, Gm10382, Smim8, Nudt16l1, Dnajc6, Alx4, Col16a1, Myo9b, Paxip1, Cfd, Rasd2, Slc27a3, Cln5, Nmt1, Nmnat3, Adat3, Synj2, Naa38, Slc13a2, Dnajc11, Orc4, Ankrd29, Scn1a,
Kif26a, Zdhhc5, Fbxl4, Calml4, Synj1, Drc5, Zfp799, Tob2, Spout1, Ahsa1, Tardbp, Abca7, Pacs2, Nsrp1, Loxl3, Panx1, Sun1, Zfp846, Ubd, H2ac6, Naa60, Nnt, Larp1b, Pcdhac2, Gtf3c5,
Itga11, Tbx3, Bnip2, Exo5, Sos1, Camk2n1, Slf2, Trp53, Hmga1, Cables2, Slc38a2, Mrpl12, Gspt2, Luzp1, Hivep1, Snrpd1, Thop1, Eif4a3, Zwilch, Mrps14, Lyg2, Ttc23, Stam, Dr1, Tgfb1i1,
Rgs9, Gorasp2, Frat2, Glipr2, Ddah2, Rars2, Lrrtm3, Zbtb26, Prps1, Pold1, Sgce, Cyp4f16, Ccdc43, Ipo5, Atp1a3, Tbc1d14, Cox6c, U2surp, Yju2b, Gprin1, Nol7, Zfp646, Sem1, Tspan12, Nwd1,
Ncaph2, Setdb2, Hsdl1, Rmnd5a, Ebna1bp2, Otud1, H2bc12, Bicdl1, Cpsf2, Ppp1cb, Commd10, Lekr1, Zfp213, Slco5a1, Mob3b, Dnaaf1, Sh3glb2, Smg9, Nedd8, Ifi204, Col2a1, Eid2b, Hnrnpd, Ptdss1, Dhx35,
Hgh1, Pcdha2, Atg12, Pank4, Cmc4, Ube2c, Foxa2, Ccdc92b, Fetub, Ache, Taf5l, Ebag9, Mrpl18, Tpd52, Hmcn2, Spry1, Crebrf, Pkn1, Terf2, Gyg1, Pcsk6, Ccdc51, Slc33a2, Polr2j, Mbtps1,
Dynll1, Epb41l4b, Begain, Rapgef2, Pcsk5, Prodh, Tsfm, Zfp677, Or8g55, Wdr73, Agtpbp1, Ndufa2, Gucy1b1, Haus8, Ankrd44, Uck2, Katnip, Anxa2, Nelfb, Yipf3, Gpr149, Mafk, Macf1, Prr12, H2az1,
Cers1, Mvp, Rab5b, Tsen2, Trmt2a, Slc25a21, Adgrl3, Tcea2, Galk1, Phip, Mknk2, Maf1, 6030498E09Rik, Kcmf1, Vps33b, Tmem116, Il15ra, Snap23, Esr1, Zc3h11a, Padi4, Higd2a, Ccdc28b, Ndufb5, Prickle2,
Ccdc150, Apmap, Tsnaxip1, Ankrd50, Or10q1, Tmem53, Slc6a6, Nop58, Mthfd2l, Zfp747l1, Cacna2d1, Fnbp4, Stk11, BC106179, Zfp655, Arhgef10, Nfatc3, Pcdha11, Vps13b, Gmps, Ptges3l, Sirt3, Myt1l, Adgre5, Cfap410,
Cplane2, Zyx, Rap1gds1, Tma7, Relt, Sorl1, Mynn, Drg2, Cacnb3, Chac1, Wsb1, Clic1, Ndufaf6, Serpine1, Pgap3, Smad2, Dclre1c, Rps28, Usp31, Foxo4, Nhej1, Adh6b, Higd1a, Stx7, Zfp746,
Hrh1, Tubgcp2, Mtr, Sgpl1, Trub1, Sesn3, Eif3h, Tmem214, Hook2, AU018091, Xrcc4, Orm1, Setx, Plcd1, Wdr48, Gpr39, Stom, Phospho1, Vcpkmt, Hsp90aa1, Sh2b1, Eef2kmt, Pex16, Fcho2, Commd2,
Spint4, Ikzf4, Tbca, Mia3, Gpatch4, Gpr180, Phf3, Rarb, Zfp438, Pef1, Cdk5rap3, Amd1, Taf10, Fbxo10, Fgl2, Pdp1, Cpz, Ranbp2, Pcna, Xylt2, Gclc, Bcl2l12, Rubcnl, Pola2, Ogfod2,
Wdr12, Shq1, E2f7, Acbd4, Tubb3, Mras, Tmt1a3, Myl6b, Reep1, Slc50a1, Slx9, Kcnn4, Cenpo, Kifc2, Fermt2, Hpf1, Ostm1, Snx9, Fancg, Lrp3, Tsc1, Cnot8, Cnot9, Nhsl2, Sh3bp5l,
Bcor, Zfp821, Caprin1, Or52n4, Pigq, H2ac23, Slc41a3, Uba1, Mgp, Steap1, Pou6f1, Tbcc, Lap3, Ubqln2, Lcor, Tmem242, Zbed3, Kctd20, Fkbp7, Lztfl1, Irf2bpl, Smad3, Tmem19, Gas2, Crlf3,
Sumo2, Shpk, Eml4, Src, Gtpbp10, Tmed2, Slc4a7, Tmem9, Arl6ip6, Gh, Mocs2, Tuba4a, Nfx1, Egr2, Timm22, Vps36, Asphd1, Grb14, Zbp1, Pax6, Trip13, Plekhb1, Hsfy2, Elk4, Lpcat4,
Acbd5, Sirt1, Mapkapk2, Mmp11, Bach1, Plekhg4, Herpud1, Cers4, Sbno2, Papola, Vps9d1, B4galt1, Pxylp1, Gopc, Prpf4, Pacc1, Uggt2, Ltbp2, Eif2b5, Txndc15, Armcx4, Rnf168, Cenpt, Tceanc, Txnrd1,
Mecr, Mapk8ip3, Plekhg5, Erp29, Lsm14b, Zfp397, Cyp2t4, Zfp729b, Tmtc3, Mmgt1, Mxi1, Tanc1, Capza1, Pea15a, Snx16, Hsf1, Polr1h, Chpt1, Plekhm1, Taf6, Btf3, Snapin, Ap3b1, Tlk2, Csgalnact1,
Dennd2d, Hycc2, Vdac1, Pgbd1, Atp6v0a1, Lum, Scpep1, Smyd4, Gga2, Crtc3, Nkd1, Klhl10, Mical2, Ndufs6, Ccng1, Rpain, Tasor2, Npepl1, Rassf3, Nol9, Maf, Eif3g, Cep78, Bst1, Gm15446,
Pkn2, Slc25a38, Tnfrsf1b, Rpe, Afg3l2, Igsf9, Atg10, Mfge8, Fap, Kdelr2, Ocel1, Derl1, Utp11, Capn7, Desi1, Sp3, Zfp105, Amotl1, Mettl3, Upp2, Gm8369, Wfdc3, Iba57, Zfp764, H1f8,
Tedc1, Sema6c, Fdxacb1, Acrbp, Decr1, Cct3, Cyp11a1, Paip2, Fktn, Prlr, Catsperg1, Lztr1, Irak1bp1, Tal1, Ankib1, Erlec1, Epha6, Nrn1l, Pdhx, Eif4ebp2, Heatr6, Lars1, Fam81a, Fbf1, Swt1,
Htatsf1, Arhgap39, Zfp90, Ppfia1, Ifit1, Bnc2, Cnep1r1, Dennd1b, Dcph1, Picalm, Eif3c, Pla2g5, Mob3c, Reln, Nfrkb, Tecta, Ppp1r14b, Dhrs7b, Rps6kb1, Mettl23, Rmnd1, Kcnh2, Bag5, Cdca5, Wdr62,
Gnb4, Acyp1, Pxk, Kcnn3, Rad18, Depdc1b, Zfp358, Polr3b, Wrap73, Cirsr, Sgf29, Lxn, Socs4, Rce1, Atn1, Supt4a, Cc2d2a, Slc41a1, Spib, Homer3, 3110001I22Rik, Thada, Bzw2, Cavin3, Cndp2,
Chn1, Dnaaf10, Lck, Usp22, Apc2, Acp1, Wasl, Cypt12, Sox17, Msl1, Mmp23, Efemp2, Psmd4, Ssh2, Ctse, 1110004F10Rik, Cul3, Phf1, Snd1, Cisd1, H3c2, Zfp260, Dnajb9, Tbata, Gm10645,
Clu, Ywhab, Dusp4, Lnpk, Serpine2, Gipc2, Dpp6, Appbp2, Rbbp7, Slc66a2, Ids, Ripply1, Hsp90ab1, Aco1, Zfp382, Pir, Thumpd1, Zfp988, Cep57l1, Rchy1, Tctn1, Sfn, Dus2, Ndel1, Srl,
Trim15, Ca7, Cd99l2, Psmd14, Dynll2, Mto1, Mtf1, Jade2, Rps27l, Rarres2, Ca12, Sgms1, Mthfsd, Dtwd1, Rdh10, Ttyh3, Etl4, Trem3, Prss16, Fgd1, Mcur1, Agbl5, Rps29, H2-M5, Rnf170,
Rtca, Ndufaf7, Slx4, Tcf7l2, Zranb2, Nostrin, Cited1, Thsd4, Fgfr1, Tmem38a, Mettl15, Nmrk1, Slc9a1, Mfap1b, Fmnl3, Pcm1, Klf16, Uck1, Zfp653, Slc12a2, Abhd2, Kank1, Mok, Ap1s1, Prkaa1,
Oxsr1, Selenof, Spta1, Rhoc, Nagk, Syt8, Nkain2, Mafb, Foxo1, Ice1, Tyw3, Parp4, Yars2, Tinf2, 1700001O22Rik, Ldlrad4, Crebl2, Dnai1, Ggcx, Rpf1, Rad54l, Dera, Pdia3, Klhl2, Lemd2,
Txn1, Rad51d, Iah1, Rab32, Rbm4b, Tubb5, Rcan1, Zfp867, Nutf2, Zfp975, Adgrg5, Cfap97d1, Pgap4, Cep128, Tnnt2, Btbd17, Pdf, Brat1, Ccnd2, Vamp2, Odad3, Zfp384, Psmc1, Tbccd1, Npepps,
Kif14, Satb2, Rps24, Jakmip3, Bora, Rffl, Grina, Zfp281, Tsen34, Stoml2, Cd22, Tspyl1, Slc39a3, Gatad2a, Zfp935, Slc2a10, Soat1, Rsbn1l, Stam2, Rps6, Hectd1, Ica1, Cwc15, Fbxo2, Ntrk1,
Arf1, Rap1b, Selenok, Trem2, Steap2, Ercc6l, Rsph10b, Parp3, Ank1, Lrrfip1, Smap2, Marchf6, Aatk, Zfp219, Kidins220, Acly, Ubxn11, Psmg3, Eif2s3y, Dap3, Stx12, Psmb6, Map3k7cl, Or11m3, Arhgef18,
Prrx2, Uckl1, Zfp449, Bmal2, Xpa, Aasdhppt, Rab18, Gstm4, Prkrip1, Stxbp6, Dpf1, Edem2, Ptrh1, Dnaaf5, Psrc1, G3bp2, Zfp704, Tnfsf8, Mrpl22, Myo1c, Vrk2, Cebpz, Ppcs, Slc36a1, Fhl4,
Hspbap1, Hmgn1, Lingo1, Creg1, Nrxn1, Srxn1, Cdk6, P4hb, Pecr, Vrk1, Tubg2, Mapkapk5, Radil, Cox4i1, Nat10, Farsb, Tmem18, Acot2, Lrrc8a, Gpatch2, Homer1, Crkl, Gm28043, Paqr8, Cdan1,
Dnah7a, Prmt5, Dgkq, Klhl12, Usp5, Ubr4, H2ac25, Rps3, Dppa2, Carm1, Dlx1, Mfap4, Hspb9, Sox21, Cryz, Faim, Rdx, Btbd7, Slc18a2, Gal, Ptcd2, Gpr107, Nelfa, Col4a2, Chchd3,
Lzic, Chst2, Pck2, Ndufs3, Edf1, Hcfc1, Ell2, Usp2, Mcm7, Brca2, Dhx40, Cyb5a, Cep63, Fbxw8, Sqor, Neurog1, Obi1, Pomt1, Mobp, Ppp1r42, Mylk, Meis3, Dbf4, Cbln3, Rpgrip1,
Tmem70, Slc60a2b, Gorasp1, Pole3, Amer1, Il1r1, Fam120c, Zpbp, Top1mt, Dnai3, Dnah14, Mprip, Fbxl18, Smim10l1, Khdrbs1, Riok2, Sub1, Umad1, Thap12, Myo3a, Mageh1, Mgst1, Megf9, Lrp12, Lrrc41,
Exoc3, Snx19, Cdkn2a, Adig, Skp1, Snx5, Or6y1, Slc12a3, Casp6, Hfm1, Dmwd, G3bp1, Ifngr1, Ly6k, Slc18a3, Ints2, Cog1, Cyb5d1, Tbx21, Pmpcb, Pdss1, Rnf181, Sst, Ston2, Mgat4e,
Fbxo5, Mios, Dyrk3, Rbbp6, Epc2, Nek4, Dapk1, Rabl6, Zbtb21, Polr2f, Vhl, Ift57, Magohb, Ap4m1, Galnt15, Scml4, Arhgap10, Myh1, Mindy2, Trip10, Lpin1, Prrg4, Niban1, Cbx6, Plekhm3,
Fam171a2, Vit, Rgs10, Birc2, Pdrg1, Pofut4, H2ac11, Wdr45b, Mgme1, Iqank1, Fgf21, Mndal, Adhfe1, Tcaf1, Ccdc32, Eif2s2, N4bp2, Ddx24, Btf3l4, Oaz1, Dnajc2, Fgf4, Fgf9, Krabd3, Tspan31,
Smpd2, Dennd5b, Tbx18, Opn3, Npc1, Dpysl2, Ivns1abp, Dock5, Zfp619, Jak3, Zfp622, Parvb, Pals2, Rexo2, Tspo, Wnt7a, Ren1, Akap7, Abcd4, Mrpl23, Arid4b, Ptdss2, Iqcg, Gstt2, Vstm2a,
Pigw, Ednra, Psmb1, 2310057M21Rik, Slc46a3, Fbxl14, Sp2, Pfn1, Creb1, Pi15, Armh4, Ppp1ca, Pcid2, Fra10ac1, Cmah, Trim46, Lrrc10b, Eef1akmt4, Prdx1, Nrdc, Lifr, Trmt5, Naa50, Mapk7, Gatd3a,
Mmp9, Ppp1r3a, Zfp263, Ndufa5, Plat, Ptp4a1, Rptor, Robo1, Mtln, Atp13a2, Aox2, Fastk, Drc3, Tert, Hsd17b12, Tmem221, Senp5, Khnyn, Gbx2, Atl3, F7, Rgs20, Ypel3, Ifi203, Rdh11,
Rhobtb2, Nek2, Slc2a1, Map3k6, C9, Mnd1, Stx11, Zcchc10, Trappc1, Nkx1-2, Zkscan4, Myh13, Dnajb11, Eif3k, Coa6, Ephx2, Hdhd5, Hipk1, Tnfaip6, Urb2, Slc35f2, Dusp3, Bola3, Mvk, Uso1,
Mdfi, Wdr53, Fam114a1, Pdcd2l, Rnpep, Miox, Septin11, B4galt7, Zfp874b, Pdhb, Cdo1, Mrto4, Dda1, Sh3glb1, Meaf6, Ipo4, Ephb3, Cep162, Wbp4, Recql4, Zfp282, Smg1, Elmod2, Trappc2b, Tcf3,
Ccnq, Ism1, Siral2, Trp53bp2, Poc1b, Htra1, Dnmt3l, Pcgf3, Cox10, Rrp12, Hbs1l, Rbms1, Rfesd, Abcd3, Rbm18, Adipor1, Gcn1, Ubxn1, Abr, F11r, Kat2a, Bpnt1, Lpin3, Cyb5r3, Sufu,
Capn15, Mapt, Apoe, Esyt2, Fbxo36, Cap1, Ccni, Cnbd2, Castor1, Zfp352, Rnf5, Ino80e, Dand5, Jup, Gtf3c2, Nkx2-3, Prrc2b, Sec31b, Dlg4, Mff, Actr3, B3galt6, Gpi1, Cpt1a, Inhbb,
Caly, Unc5c, Tab2, Efr3a, Dtnb, Cdc123, Fam220a, Pstpip2, Sowahc, H13, Gng4, Slc61a1, Akt2, Ift81, Arl6ip4, Arid3b, Nsmaf, Cdc42bpa, Prr14, Pkib, Rhot2, Atp5me, Dock2, Surf4, Chuk,
2200002D01Rik, Ppa2, Galnt11, Lrrc45, Mcub, Hoxc5, Ubxn7, Rcc2, Lims2, Crip1, Madcam1, Snip1, Gtf2h5, Ptk2b, Otud3, Gm16253, Ms4a15, Tmem201, Abcg1, 1700018B08Rik, Pnpt1, Cdc42bpb, Xbp1, Gm5617, Dcp1b,
Ercc2, Oprm1, Cog2, Ykt6, Trpc7, Ubxn6, Eno1, Ephb1, Supt16, Camkk2, Ulk1, Clcn2, Pla2g10, Atpaf2, Htra3, Tet3, Tor1aip1, Ccdc157, Wdr3, Timp3, Chkb, Smarcd2, Ints3, Bcs1l, Mapkbp1,
Zfp526, Aldh5a1, Slc26a2, Ift27, Gstp3, Hepacam2, Csde1, Arl6ip5, Itih1, Cdkn2b, Mast1, Wbp1l, Stx16, Cmbl, Cox18, Nup214, Cox15, 2210016L21Rik, Pigt, Bub1, Arhgef7, Agpat3, Fndc7, Tbc1d4, Smad4,
Lrrc75a, Stag1, Bid, Ryr2, Sars2, Jkamp, Fzd3, Morn4, Rnf138, Cdc26, Cul5, Gba2, Sel1l, Zfp688, Rbm47, Trib2, Triap1, Pdap1, Txnl4a, Gm10549, Pm20d1, Myo10, Epn1, Tsg101, Ubash3a,
Lsm12, Caml, Zfp54, Tab1, Jarid2, Slc35e2, Vps37d, Zfp760, Hspa4l, Gm17387, Lhx1, Ewsr1, Dut, Gtf2b, Zfp369, Apon, Atp1b1, Iffo1, Hdlbp, Thoc6, Atp6v1f, Glb1l, Mboat7, Atad2, Ccdc9,
Serpina3f, Smchd1, Ubac2, Mtmr14, Zfp981, Fbxo48, Mcmbp, Osbpl7, Jmjd8, Alkbh2, Bcr, Dynlt1, Ppp4r3a, Cryaa, Zfp407, Atp6v1g1, Ralgapb, Abca3, Gda, Mcm8, Ube2w, Edem3, Fnip1, Acad10, Stn1,
Vamp5, Notch4, Rest, Smim11, Fanca, Lmnb1, Pip5k1b, Nrtn, Mon2, Wwp1, Mpc2, Arpc1b, Abitram, Sdf4, Inhca, Tle6, Cenps, Oxa1l, Wnt7b, Hoxd13, Bcap31, Tti1, Alg12, Atat1, Dcaf17,
Fam234b, Dedd, Tle1, Rusf1, Tatdn2, Synm, Nav3, Ell3, Rad52, Klf9, Ddx6, Ikbkg, Cavin2, Phf8, Txnrd2, Serpinb9b, Ppp1r16a, Rpl6, H2-DMa, Faxc, Fah, Zbtb12, Ipp, Tbc1d22a, Cxcl1,
Rras, Shb, Acp6, Rnf220, Gabrb1, Ostf1, Foxo6, Dpy19l1, Snrpd3, Tpcn1, Cyb5d2, Prok2, Olig2, Dnaaf19, Lonrf2, Cemip2, Spred3, Iscu, Med30, Ttpa, Gm20547, Tcte2, Twsg1, Eif1ad, Samd1,
Hnrnpa0, Sppl2b, Zdhhc20, Neil1, Vps53, Sec61bl, Pak3, Atxn2l, Mapk12, Ankrd13b, Kat14, Rabggtb, Zfp553, Odr4, Tbc1d31, Sec24a, Slit3, Pdlim1, Cdk17, Kctd3, Pex5, Tyms, Ripk3, Kdm8, Slc38a7,
Gzf1, Zmym1, Rpp14, Spint3, Rab3ip, Poll, Map3k4, Rangrf, Zscan29, Nptx2, Ncor2, Cenpb, Sar1a, Mob2, Prkaca, Fam117a, Atxn7, Ube2e3
